Organism: Homo sapiens
Source: Probes & Drugs

Targets (6):
- PDE4A (phosphodiesterase 4A): inhibitor; biochemical pActivity 5.83; drug target
- PDE4D (phosphodiesterase 4D): inhibitor; biochemical pActivity 5.83; drug target
- PDE4C (phosphodiesterase 4C): inhibitor; biochemical pActivity 5.83; drug target
- PDE4B (phosphodiesterase 4B): inhibitor; biochemical pActivity 5.83; drug target
- PDE3B (phosphodiesterase 3B): inhibitor
- PDE3A (phosphodiesterase 3A): inhibitor; biochemical pActivity 9.4

Compound: ENSIFENTRINE
